Gene list: NCI-H2291
Species: Homo sapiens
Database: Enrichr library DepMap WG CRISPR Screens Broad CellLines 2019
Set type: genes whose CRISPR knockout reduces the fitness of a cancer cell line
Resource: https://depmap.org/

Genes (347):
ABCD4, ABCG1, ACOT12, ACOX1, ACSL3, ACTG1, ACTL7A, ADNP, AK1, ANKRD11, ANKRD17, ANKS6, AP4S1, ARF6, ARHGAP29, ARHGAP5, ARHGEF7, ARID1A, ARID3A, ARPC2, ASB6, ASCC3, ASPM, ASPSCR1, ATP1B3,
ATP6V0D1, ATXN7L3, B3GNT4, BBLN, BOLA2, BRD2, BRD8, BRMS1L, BTAF1, C16orf86, C3orf38, C8orf33, C8orf76, CA5A, CAD, CAMLG, CAND1, CCDC144A, CCDC144NL, CCDC78, CCNC, CCNL2, CCZ1B, CD2BP2, CDK4,
CEBPA, CEP152, CEP68, CEPT1, CERCAM, CHTF18, CHURC1, CIZ1, COA5, COG6, COG7, COIL, COMMD7, COQ7, CORO1C, COX6A1, CSDE1, CSH2, CXCL1, CYB5R4, CYFIP1, DAXX, DCAF4, DDRGK1, DERL2,
DHX35, DNAJA1, DNAJB11, DNAJC13, DNM1, DNMT1, DPF2, DPM1, DPPA2, DPPA3, DPPA5, DTD2, E2F1, EAF1, EAPP, ECT2L, ESPN, EXOC2, EXT1, FABP5, FAM120AOS, FAM161B, FAM229A, FBXW11, FIS1,
FLOT1, FOSL1, FOXM1, FOXN4, FRG1, GABPB1, GCSH, GJD3, GLIS2, GNPNAT1, GOLGA6D, GOLGA8N, GPATCH1, GPI, GPR61, GPX2, GPX8, H2BC10, H4C12, HCRTR1, HERC2, HNRNPCL1, HSD17B4, HSPA13, HSPA8,
HTRA2, INS, ITGB5, JKAMP, JUN, KCNA10, KCNG1, KCTD10, KIAA1143, KIF20A, KIF22, KIF2C, KLF16, KLF7, KMT2B, KPNA6, KRAS, KRT17, KRT18, KRTAP10-9, KRTAP15-1, KRTAP19-3, LCMT1, LCN10, LIN52,
LIN54, LINC02875, LRRC15, LYRM2, LYZL4, MAPKAP1, MEMO1, MEN1, METTL15, MGAT1, MGAT2, MICB, MRPL37, MSL1, MTRF1L, MUS81, MYCBP, MYL9, MYLK2, NAA40, NDUFA5, NDUFA9, NDUFAF7, NDUFB3, NDUFB7,
NDUFB9, NDUFS3, NECAB3, NEMF, NIBAN2, NKX2-5, NPIPA5, NSRP1, NSUN4, OR1E2, OR7G2, OVCA2, OVOL2, PARD6B, PDCD6IP, PDS5A, PEX1, PEX10, PEX13, PEX2, PEX26, PEX6, PFDN4, PIGB, PIP5K1A,
PLAC8, PLEC, PLEKHN1, POLQ, PPME1, PPP1R14B, PPP6R3, PRAMEF17, PRAMEF5, PRP4K, PRPF39, PRSS50, PSMF1, PTAR1, PTMA, PTRH1, PYGM, RAB18, RAB7A, RAC3, RAD51B, RALGPS1, RAP1A, RARRES2, RBM27,
RBM5, RBX1, RFC1, RFFL, RFWD3, RGPD2, RHBDF1, RHEB, RND1, RNH1, RPL26L1, RPUSD3, RPUSD4, RSPH10B2, RTN2, SAMD4A, SAMHD1, SCAND1, SCRT1, SEC23A, SEC23IP, SEMA3F, SET, SGPP1, SH3BGRL3,
SHLD1, SHOC2, SLC16A5, SLC2A1, SLC35G6, SLC3A2, SLC4A5, SLC52A2, SLX1A, SMAGP, SMARCA4, SMARCA5, SMCR8, SMUG1, SNRPA, SNRPB2, SOX10, SPNS1, SPTAN1, SPTSSA, STAMBP, STN1, STRA13, SUDS3, SUPT20H,
SURF4, SYNCRIP, SYVN1, TAF13, TAF4, TBC1D28, TBPL2, TEPSIN, TIGD1, TIPRL, TM9SF4, TMA7, TMED10, TMEM127, TMEM230, TMEM240, TMEM64, TMEM82, TMT1A, TMX1, TP53I3, TRAPPC2L, TREML2, TRIM9, TRIP12,
TRNP1, TSLIG3C, TTC7A, TTLL5, TUBB4B, TVP23C, TYMS, UBA6, UBE2C, UBE2G2, UBE2J2, UBE2O, UBE2S, UBIAD1, UCK1, UMPS, UPF3A, USH1G, USP1, USP19, VCPIP1, VDAC1, VPS16, VPS36, VPS39,
VPS4A, VPS4B, VPS72, WASHC3, WASHC5, WBP1L, WBP4, WDR38, WDR48, WDR59, WHAMM, WWTR1, YME1L1, ZFTRAF1, ZNF133, ZNF169, ZNF335, ZNF34, ZNF629, ZNF680, ZNF79, ZSWIM7
